Organism: Homo sapiens
Source: Human Protein Atlas

Genes (133):
ABCC1, ACTG1, ADCY1, AFG2B, ATOH1, ATP11A, ATP2B2, BDP1, CABP2, CCDC50, CD164, CDC14A, CDH23, CEACAM16, CIB2, CLDN14, CLDN9, CLIC5, CLRN2, COCH, COL11A1, COL11A2, COL4A6, CRYM, DCDC2,
DIABLO, DIAPH1, DIAPH3, DMXL2, ELMOD3, EPHA10, EPS8, EPS8L2, ESPN, ESRP1, ESRRB, EYA4, GAB1, GAS2, GDF6, GIPC3, GJB2, GJB3, GJB6, GPR156, GRAP, GREB1L, GRHL2, GRXCR1, GRXCR2,
GSDME, HGF, HOMER2, ILDR1, KARS1, KCNQ4, KITLG, LHFPL5, LMX1A, LOXHD1, LRTOMT, MAP1B, MARVELD2, MCM2, MET, MINAR2, MPZL2, MSRB3, MT-CO1, MYH14, MYH9, MYO15A, MYO1F, MYO3A, MYO6,
MYO7A, NARS2, OSBPL2, OTOA, OTOF, OTOG, OTOGL, P2RX2, PCDH15, PDE1C, PDZD7, PI4KB, PJVK, PKHD1L1, PLS1, PNPT1, POU4F3, PPIP5K2, PRPS1, RDX, REST, RIPOR2, ROR1, S1PR2, SCD5,
SERPINB6, SIX1, SLC12A2, SLC17A8, SLC26A4, SLC26A5, SLC44A4, SMPX, SPNS2, STRC, STX4, SYNE4, TBC1D24, TBL1Y, TECTA, THOC1, TMC1, TMEM132E, TMEM43, TMIE, TMPRSS3, TMTC4, TNC, TPRN, TRIOBP,
TRMU, TRRAP, TSPEAR, USH1C, USP48, WBP2, WFS1, WHRN

Gene class: Non-syndromic deafness
